Organism: Homo sapiens
Source: Harmonizome dataset DisGeNET Gene-Disease Associations
Set type: disease
Association: gene-disease associations curated from genetic association studies
Measurement: genetic association by data aggregation from genome-wide association and other genetic association studies

Genes (15):
DEFB4B NME8 IL1RN TLR2 CCR5 MMP8 DEFB103B MMP7 DEFB4A DEFB103A TLR4 GPR141 CAMP HLA-B IFNL1

Gene list: Generalized Periodontitis
Link: https://www.disgenet.org/browser/0/1/0/C4023560
